EGR3
Homo sapiens, miEAA, TransmiR Transcription factors precursor

microRNAs (3):
hsa-mir-195, hsa-mir-146b, hsa-mir-146a
